microRNA set: glycosphingolipid metabolic process (GO:0006687)
Species: Mus musculus
Database: miEAA, GO Annotations indirect mature

microRNAs (31):
mmu-miR-466f-3p, mmu-miR-222-3p, mmu-miR-669c-3p, mmu-miR-671-5p, mmu-miR-467f, mmu-miR-1894-5p, mmu-miR-149-5p, mmu-miR-455-3p, mmu-miR-34b-5p, mmu-miR-449b, mmu-miR-34a-5p, mmu-miR-5098, mmu-let-7b-5p, mmu-miR-34c-5p, mmu-miR-872-5p, mmu-miR-23a-3p, mmu-miR-17-5p, mmu-miR-7013-3p, mmu-miR-9-5p, mmu-miR-449a-5p, mmu-miR-466q, mmu-miR-27a-3p, mmu-miR-449c-5p, mmu-miR-221-3p, mmu-miR-3618-3p,
mmu-miR-199a-5p, mmu-miR-5107-5p, mmu-miR-145a-5p, mmu-miR-193b-3p, mmu-miR-323-3p, mmu-miR-467a-5p
